striatum development
Rattus norvegicus, Gene Ontology annotations

The progression of the striatum over time from its initial formation until its mature state. The striatum is a region of the forebrain consisting of the caudate nucleus, putamen and fundus striati.

Identifier: GO:0021756
Synonyms: neostriatum development; striate nucleus development
Parent terms: is a animal gross anatomical part developmental process; part of subpallium development
Child terms with annotated genes: caudate nucleus development (1); putamen development (1); nucleus accumbens development (1); striatal medium spiny neuron differentiation (4)
Aspect: biological process
Evidence codes: IEA electronic annotation; IEP expression pattern; ISO sequence orthology

Genes annotated directly (8):
- Mecp2 (methyl CpG binding protein 2): involved in, IEP PMID:12605461
- Drd2 (dopamine receptor D2): involved in, IEP PMID:22015925
- Enpp1 (ectonucleotide pyrophosphatase/phosphodiesterase 1): involved in, IEP PMID:18565716
- Lrrk2 (leucine-rich repeat kinase 2): involved in, IEP PMID:18272292
- Drd1 (dopamine receptor D1): acts upstream of or within, ISO | involved in, IEP PMID:22015925
- Ogdh (oxoglutarate dehydrogenase): involved in, IEA; ISO
- Cntnap2 (contactin associated protein 2): involved in, IEA; ISO
- Foxp1 (forkhead box P1): involved in, IEP PMID:12815709

Genes annotated directly: acts upstream of or within, ISO (10):
- Bbs1 (Bardet-Biedl syndrome 1)
- Bbs2 (Bardet-Biedl syndrome 2)
- Bbs4 (Bardet-Biedl syndrome 4)
- Hprt1 (hypoxanthine phosphoribosyltransferase 1)
- Htt (huntingtin)
- Mkks (MKKS centrosomal shuttling protein)
- Rarb (retinoic acid receptor, beta)
- Secisbp2 (SECIS binding protein 2)
- Slc7a11 (solute carrier family 7 member 11)
- Slitrk5 (SLIT and NTRK-like family, member 5)

Further genes annotated to more specific terms (6):
Shank3 Aldh1a3 Bcl11b Inhba Foxp2 Zswim6
